isolated growth hormone deficiency type II
Xenopus tropicalis, Alliance of Genome Resources disease annotations

An isolated growth hormone deficiency characterized by autosomal dominant inheritance of low but detectable levels of GH1 resulting in variable degrees of dwarfism which are responsive to growth hormone therapy that has material basis in dominant negative mutations in the GH1 gene on chromosome 17q23.3.

Identifier: DOID:0060872
Synonyms: autosomal dominant isolated somatotropin deficiency; congenital IGHD type II; congenital isolated GH deficiency type II; congenital isolated growth hormone deficiency type II; IDIOPATHIC GROWTH HORMONE DEFICIENCY TYPE II; IGHD2
Parent terms: is a isolated growth hormone deficiency
Evidence codes: IEA electronic annotation

Associated genes (1):
- gh2 (growth hormone 2): implicated via orthology, IEA based on GH1 (Hsa), Gh (Mmu)
